LINC02712
Homo sapiens, Enrichr library lncHUB lncRNA Co-Expression

Set type: genes whose expression correlates most with the named gene across public RNA-seq samples
Resource: https://amp.pharm.mssm.edu/lnchub/

Genes (100):
- GPRC5B (G protein-coupled receptor class C group 5 member B)
- ATP1B2 (ATPase Na+/K+ transporting subunit beta 2)
- FEZ1 (fasciculation and elongation protein zeta 1)
- KCNN3 (potassium calcium-activated channel subfamily N member 3)
- FGF1 (fibroblast growth factor 1)
- CACNG7 (calcium voltage-gated channel auxiliary subunit gamma 7)
- CTNND2 (catenin delta 2)
- OLIG2 (oligodendrocyte transcription factor 2)
- PCDHGB3 (protocadherin gamma subfamily B, 3)
- PCDHGB6 (protocadherin gamma subfamily B, 6)
- CDH20 (cadherin 20)
- CX3CR1 (C-X3-C motif chemokine receptor 1)
- FAM107A (family with sequence similarity 107 member A)
- DCLK2 (doublecortin like kinase 2)
- JAKMIP2 (janus kinase and microtubule interacting protein 2)
- PCDHGA3 (protocadherin gamma subfamily A, 3)
- NCAM1 (neural cell adhesion molecule 1)
- LIX1 (limb and CNS expressed 1)
- ADORA3 (adenosine A3 receptor)
- SCRG1 (stimulator of chondrogenesis 1)
- SLCO1C1 (solute carrier organic anion transporter family member 1C1)
- DTNA (dystrobrevin alpha)
- THRA (thyroid hormone receptor alpha)
- PCDHGB5 (protocadherin gamma subfamily B, 5)
- MTURN (maturin, neural progenitor differentiation regulator homolog)
- NIM1K (NIM1 serine/threonine protein kinase)
- GPR34 (G protein-coupled receptor 34)
- RFX4 (regulatory factor X4)
- QKI (QKI, KH domain containing RNA binding)
- GRIK4 (glutamate ionotropic receptor kainate type subunit 4)
- PAQR6 (progestin and adipoQ receptor family member 6)
- CADM4 (cell adhesion molecule 4)
- PCDHGA1 (protocadherin gamma subfamily A, 1)
- TMOD2 (tropomodulin 2)
- RAB41 (RAB41, member RAS oncogene family)
- PCDHGA5 (protocadherin gamma subfamily A, 5)
- PCDHGB1 (protocadherin gamma subfamily B, 1)
- SALL2 (spalt like transcription factor 2)
- RND2 (Rho family GTPase 2)
- SIRT2 (sirtuin 2)
- PCDHGA2 (protocadherin gamma subfamily A, 2)
- AHCYL1 (adenosylhomocysteinase like 1)
- GFAP (glial fibrillary acidic protein)
- LSAMP (limbic system associated membrane protein)
- GPM6B (glycoprotein M6B)
- P2RY12 (purinergic receptor P2Y12)
- PLEKHB1 (pleckstrin homology domain containing B1)
- SYT11 (synaptotagmin 11)
- SIGLEC8 (sialic acid binding Ig like lectin 8)
- MIR9-1HG (MIR9-1 host gene)
- GABARAPL2 (GABA type A receptor associated protein like 2)
- SPARCL1 (SPARC like 1)
- HEPACAM (hepatic and glial cell adhesion molecule)
- APC2 (APC regulator of Wnt signaling pathway 2)
- IL17D (interleukin 17D)
- PMP2 (peripheral myelin protein 2)
- BAALC (BAALC binder of MAP3K1 and KLF4)
- IQCJ-SCHIP1 (IQCJ-SCHIP1 readthrough)
- KLHL32 (kelch like family member 32)
- GDF1 (growth differentiation factor 1)
- PCDHGA9 (protocadherin gamma subfamily A, 9)
- FAM181B (family with sequence similarity 181 member B)
- ADCY2 (adenylate cyclase 2)
- CLIP2 (CAP-Gly domain containing linker protein 2)
- PCDHGB7 (protocadherin gamma subfamily B, 7)
- NDRG2 (NDRG family member 2)
- RFTN2 (raftlin family member 2)
- TSC22D4 (TSC22 domain family member 4)
- KIF1B (kinesin family member 1B)
- CLIP3 (CAP-Gly domain containing linker protein 3)
- KCNJ10 (potassium inwardly rectifying channel subfamily J member 10)
- SNN (stannin)
- CERS1 (ceramide synthase 1)
- PCDHGA11 (protocadherin gamma subfamily A, 11)
- DNAJC18 (DnaJ heat shock protein family (Hsp40) member C18)
- APBA2 (amyloid beta precursor protein binding family A member 2)
- PCDHGA7 (protocadherin gamma subfamily A, 7)
- GPM6A (glycoprotein M6A)
- HEPN1 (hepatocellular carcinoma, down-regulated 1)
- PCDHGB4 (protocadherin gamma subfamily B, 4)
- FMN2 (formin 2)
- PCDHGA8 (protocadherin gamma subfamily A, 8)
- PPP2R2B (protein phosphatase 2 regulatory subunit Bbeta)
- CASTOR3P (CASTOR family member 3, pseudogene)
- ALDOC (aldolase, fructose-bisphosphate C)
- PCDHGA4 (protocadherin gamma subfamily A, 4)
- ADCYAP1R1 (ADCYAP receptor type I)
- IQCK (IQ motif containing K)
- PCDHGC5 (protocadherin gamma subfamily C, 5)
- LUZP2 (leucine zipper protein 2)
- TMIGD3 (transmembrane and immunoglobulin domain containing 3)
- TTYH1 (tweety family member 1)
- DPYSL2 (dihydropyrimidinase like 2)
- PCDHGA6 (protocadherin gamma subfamily A, 6)
- MLC1 (modulator of VRAC current 1)
- FAM170B (family with sequence similarity 170 member B)
- NKAIN4 (sodium/potassium transporting ATPase interacting 4)
- PEA15 (proliferation and apoptosis adaptor protein 15)
- SCHIP1 (schwannomin interacting protein 1)
- JAM2 (junctional adhesion molecule 2)
